# Karayol-Borroto-Haghshenas Neurodevelopmental Syndrome

Organism: Rattus norvegicus
Source: Rat Genome Database disease ontology annotations
Evidence codes: ISO sequence orthology

A disease characterized by developmental delay and impaired intellectual development with a high prevalence of motor disease, dysmorphisms, and psychiatric conditions, including autism spectrum disorder, caused by heterozygous mutation in the MSL2 gene on chromosome 3q22.

Genes annotated directly (1):
- Msl2 (MSL complex subunit 2): ISO from OMIM; ISO from ClinVar PMID:25741868

Identifier: DOID:9009190
Synonyms: KBHS
Parent terms: is a Neurodevelopmental Disorders
